Transcription factor: ZNF37A (zinc finger protein 37A)
Species: Homo sapiens
Database: ChEA3 tissue library, prostate
Content: genes co-expressed with the factor in samples of this tissue

Co-expressed genes (300):
ZNF37BP, DDHD1, TIGD1, TEX9, B4GALNT2, ZDHHC15, HLA-DQA1, NOPCHAP1, NXNL2, PLEKHA5, CCDC122, POU5F2, SLFN12L, MPV17L, ZNF493, TPH2, ADAM32, ZNF280D, EFHC1, ASPA, CLN5, SPATA6L, RPAP2, ERVW-1, ATXN3,
SHPRH, ZNF562, INTU, FAM47E, ZNF519, AKR1B15, ZNF480, ZNF26, CCDC125, LHFPL5, KLRD1, AGO3, CEP43, FGF13, ZSCAN30, ACSM2A, MTRFR, TMC2, PCDHA4, MDM4, KIR3DX1, RP11-226E21.4, N4BP2L2, ZNF891, REL,
ZFP14, TTC7B, ODF2L, RP11-455G16.1, FRA10AC1, FAM241A, MIPOL1, OLA1P3, PUS7L, ZNF506, FRK, DYNAP, ZNF667, HTN3, NOTCH2NLA, HTN1, FSIP2, MBD5, ALG11, ZNF670-ZNF695, STK33, C4BPB, REV3L, KYNU, ZNF333,
ZNF621, AL023806.1, TCAF2, CATSPER2, KATNAL2, HELB, SHC4, CCDC66, ABCA9, PHC3, CRYBB2P1, ZNF233, NEDD4, CTD-2554C21.2, PDE6A, ZNF611, FAM221A, SFT2D2, GALR1, CYB5R5, BBIP1, ZNF347, CCDC30, CAPS2, ARHGAP15,
ANKLE1, LCLAT1, RP11-749H20.3, NIBAN3, NPAP1, ZNF33A, ZNF470, CCDC169, ABCA6, WHAMMP3, SMAD2, KCNE4, KRABD5, IGFL4, ZNF382, CYB5R4, ITK, EFCAB6, OR11A1, ZNF431, TVP23C, ACOT11, AC073333.1, BAZ2B, INTS6,
GADL1, POC1B, HOOK3, RP11-453N18.1, KCNV1, CA5B, ATP9B, ZNF793, LINC02898, TYW5, HTRA4, RP11-307A17.2, AMN1, KLF8, RP11-9J18.1, WHAMMP2, WDPCP, GSG1, ZC3H11D, SLC14A2, ZNF33B, DELEC1, AC008072.1, GOLGA2P5, MTO1,
TRAPPC3L, SLC27A5, ANKRD36, ARL17B, ZNF85, ADH4, TMEM212, GCC2, FAM227A, RP11-646I6.3, RYR3, HERC2P5, RUFY2, MYORG, WTIP, TSPAN19, HERC2P8, SCAF11, EPPIN, PGBD2, CFLAR, DMAC2L, GPR155, CYP46A1, APOL4,
FBXO15, PTCHD1, ZNF549, TRMT9B, HYKK, TET2, OPHN1, PFN1P2, NKTR, KIAA1328, CCDC148, PRDM5, MAGI2, AC024560.3, MACROD2, EYS, AC092881.1, ZNF814, TMEM45A, XAF1, PPIP5K2, SBF2, ZNF200, FAM186A, NHLRC2,
TOGARAM2, XRCC2, GABPB2, EFCAB13, POU2F1, LTO1, TAS2R30, INO80C, KIAA0825, FAM9C, ALPK1, C12orf76, NPIPB4, GK5, TESPA1, BPTF, SPATA17, RP11-124L9.2, FCRL5, ACSM2B, RP11-551L14.4, ZNF445, USP49, PPP2R2B, KPNA5,
UBN2, SMG1, ICA1L, ZNF557, GLIPR1L2, RORA, ZBTB25, CCDC144A, LRP2BP, ZBTB37, FER, ZNF660, ESRRG, ZNF283, ATF7IP2, FAM228B, TRIM44, SLC60A2, ORC4, TUT4, ZNF850, RPS6KA5, ZNF483, CTD-2311M21.2, MAB21L3,
GPR82, TET1, ZNF529, RAD51D, CC2D2A, ATP10B, SPEF2, ZNF471, RP11-10O17.1, SYT15, DRC8, MYO9A, NFX1, LRCH3, CEP112, C8orf34, GPLD1, ATAD2B, ZNF708, ZNF224, FBXL2, EXOSC6, GPR137C, DCDC1, GPALPP1,
BCAS3, RBM28, BEST3, ACBD7, LRRN3, GYG2P1, SLC35E3, ABRAXAS1, RP11-484L7.2, DIP2C-AS1, CPN2, CACNA1A, SULT1B1, CCDC144BP, CECR7, CNKSR3, ZNF141, LPP, AP002962.1, DTWD1, ZNF439, ZNF124, KANSL1L, CCDC171, BLOC1S6
